Organism: Drosophila melanogaster
Source: FlyEnrichr library GO Molecular Function 2018
Set type: genes annotated to a Gene Ontology molecular function

Genes (80):
ttm2, CG3292, Alp1, CG12746, CG10352, aay, CG9449, CG11437, Dd, Mipp2, ttm50, Alp11, puc, CG8584, CG6656, Alp2, Lpin, CG5567, Mkp, Alp5, ssh, CG17294, CG9452, eya, Ssu72,
Sac1, CG5565, fig, laza, Alp4, phu, wun2, CG14212, CG2680, wun, Ocrl, hzg, CG12091, CG12078, CG12237, CG17598, CG15035, CG11426, CG11291, CG11425, alph, CG15739, CG15385, PTPMT1, CG17746,
Alp8, Epp, Pgam5-2, CG31924, CG9451, Ppm1, CG32488, Mipp1, Pten, Alp9, Pgam5, Mppe, Enoph, ttm3, Tps1, Alp12, Mkp3, CG5561, CG5577, CG5556, Alp10, Ptp10D, CG1809, CG32487, MKP-4,
CG11438, Acph-1, Gs1l, Pdp, cN-IIIB

Gene list: phosphatase activity (GO:0016791)
